GO term: N-methyltransferase activity
Species: Schizosaccharomyces pombe
Database: Gene Ontology annotations
Description: Catalysis of the transfer of a methyl group to the nitrogen atom of an acceptor molecule.
Identifier: GO:0008170
Parent terms: is a methyltransferase activity
Child terms with annotated genes: rRNA (adenine-N6,N6-)-dimethyltransferase activity (1); phosphatidyl-N-methylethanolamine N-methyltransferase activity (1); mRNA 5'-cap (guanine-N7-)-methyltransferase activity (1); phosphatidylethanolamine N-methyltransferase activity (1); rRNA (adenine-N6-)-methyltransferase activity (1); rRNA (guanine-N1-)-methyltransferase activity (1); arginine N-methyltransferase activity (5); lysine N-methyltransferase activity (18); protein-L-histidine N-tele-methyltransferase activity (1); protein-glutamine N-methyltransferase activity (4); rRNA (uridine-N3-)-methyltransferase activity (1); rRNA (guanine-N7-)-methyltransferase activity (1); tRNA (guanine(10)-N2)-methyltransferase activity (1); tRNA (guanine(26)-N2)-dimethyltransferase activity (1)
Aspect: molecular function
Evidence codes: IEA electronic annotation

Genes annotated directly (1):
- trm1 (tRNA (guanine-N2)-dimethyltransferase Trm1): enables, IEA

Further genes annotated to more specific terms (37):
set9, set1, set10, bmt5, rmt1, efm3, mrm1, mtq2, bud23, skb1, rib2, set11, SPOM_SPAC25A8.03C, set2, cdh1, rmt3, set7, trm11, clr4, cho2, SPOM_SPBC16C6.01C, mtl16, fib1, SPOM_SPBC4.02C, mtq1,
efm6, efm4, set8, cho1, set5, set13, efm2, rmt2, set6, pcm1, hpm1, nnt1
